Organism: Homo sapiens
Source: Harmonizome dataset Pathway Commons Protein-Protein Interactions
Set type: interacting protein
Association: protein-protein associations from low-throughput or high-throughput protein-protein interaction data
Measurement: association by data aggregation

Genes (12):
UBC HDGF EED SUZ12 HDAC2 SUMO1 MACROH2A1 DIDO1 CBX5 CDC37 EZH2 WWP1

Set: H2AFY2
H2A histone family, member Y2.  (NCBI Entrez Gene Database, 55506)
Link: http://www.ncbi.nlm.nih.gov/gene/55506
